Relations of Homo sapiens ALG10 in MSigDB transcription factor motif sets, through Pathway Commons

ALG10 has its expression controlled by FOXA1; GFI1; GTF3A; HNF1A; MYOD1; MYOG; SP1; SRF; TCF3; ZEB1.